# isoleucine transport (GO:0015818)

Organism: Homo sapiens
Source: miEAA, GO Annotations indirect mature

microRNAs (344):
hsa-miR-10a-5p, hsa-miR-122-5p, hsa-miR-1224-3p, hsa-miR-1226-3p, hsa-miR-1226-5p, hsa-miR-1227-5p, hsa-miR-1228-3p, hsa-miR-1237-5p, hsa-miR-1238-3p, hsa-miR-1247-3p, hsa-miR-1249-5p, hsa-miR-1253, hsa-miR-1255a, hsa-miR-1255b-5p, hsa-miR-126-3p, hsa-miR-1260a, hsa-miR-1260b, hsa-miR-1264, hsa-miR-1273h-3p, hsa-miR-1273h-5p, hsa-miR-1281, hsa-miR-1285-3p, hsa-miR-1292-5p, hsa-miR-1295a, hsa-miR-1304-3p,
hsa-miR-1307-3p, hsa-miR-132-5p, hsa-miR-1343-3p, hsa-miR-139-3p, hsa-miR-140-3p, hsa-miR-149-3p, hsa-miR-150-5p, hsa-miR-1539, hsa-miR-15a-5p, hsa-miR-15b-5p, hsa-miR-16-5p, hsa-miR-181a-2-3p, hsa-miR-184, hsa-miR-185-3p, hsa-miR-186-5p, hsa-miR-1908-5p, hsa-miR-193a-3p, hsa-miR-193b-3p, hsa-miR-194-3p, hsa-miR-195-5p, hsa-miR-1976, hsa-miR-204-5p, hsa-miR-205-3p, hsa-miR-211-5p, hsa-miR-2115-3p,
hsa-miR-214-3p, hsa-miR-219b-5p, hsa-miR-22-3p, hsa-miR-223-3p, hsa-miR-2276-3p, hsa-miR-24-1-5p, hsa-miR-24-2-5p, hsa-miR-26b-5p, hsa-miR-27b-3p, hsa-miR-28-5p, hsa-miR-296-3p, hsa-miR-296-5p, hsa-miR-29b-2-5p, hsa-miR-3065-3p, hsa-miR-30a-5p, hsa-miR-30b-3p, hsa-miR-30b-5p, hsa-miR-30c-5p, hsa-miR-30d-5p, hsa-miR-30e-5p, hsa-miR-3124-3p, hsa-miR-3126-5p, hsa-miR-3133, hsa-miR-3135a, hsa-miR-3136-3p,
hsa-miR-3139, hsa-miR-3148, hsa-miR-3154, hsa-miR-3155a, hsa-miR-3155b, hsa-miR-3173-3p, hsa-miR-3179, hsa-miR-3180, hsa-miR-3180-3p, hsa-miR-3182, hsa-miR-3187-3p, hsa-miR-3187-5p, hsa-miR-3189-3p, hsa-miR-3192-5p, hsa-miR-3196, hsa-miR-3199, hsa-miR-3202, hsa-miR-338-3p, hsa-miR-33a-5p, hsa-miR-33b-5p, hsa-miR-3611, hsa-miR-3612, hsa-miR-3619-5p, hsa-miR-365a-5p, hsa-miR-365b-5p,
hsa-miR-3661, hsa-miR-3664-3p, hsa-miR-3678-3p, hsa-miR-3680-3p, hsa-miR-3689a-3p, hsa-miR-3689b-3p, hsa-miR-3689c, hsa-miR-3689d, hsa-miR-377-3p, hsa-miR-383-3p, hsa-miR-3911, hsa-miR-3929, hsa-miR-3934-3p, hsa-miR-3937, hsa-miR-412-3p, hsa-miR-4251, hsa-miR-4257, hsa-miR-4258, hsa-miR-4260, hsa-miR-4264, hsa-miR-4267, hsa-miR-4270, hsa-miR-4271, hsa-miR-4279, hsa-miR-4284,
hsa-miR-4285, hsa-miR-4287, hsa-miR-4302, hsa-miR-4303, hsa-miR-4311, hsa-miR-4329, hsa-miR-4434, hsa-miR-4435, hsa-miR-4436a, hsa-miR-4438, hsa-miR-4441, hsa-miR-4443, hsa-miR-4471, hsa-miR-4475, hsa-miR-4476, hsa-miR-4478, hsa-miR-4481, hsa-miR-4485-5p, hsa-miR-4488, hsa-miR-449b-3p, hsa-miR-450b-5p, hsa-miR-4510, hsa-miR-4515, hsa-miR-4516, hsa-miR-4530,
hsa-miR-4531, hsa-miR-4638-5p, hsa-miR-4650-5p, hsa-miR-4663, hsa-miR-4668-5p, hsa-miR-4676-5p, hsa-miR-4685-3p, hsa-miR-4690-5p, hsa-miR-4691-3p, hsa-miR-4691-5p, hsa-miR-4697-3p, hsa-miR-4697-5p, hsa-miR-4700-3p, hsa-miR-4701-5p, hsa-miR-4704-3p, hsa-miR-4706, hsa-miR-4709-5p, hsa-miR-4711-5p, hsa-miR-4716-3p, hsa-miR-4722-3p, hsa-miR-4722-5p, hsa-miR-4723-5p, hsa-miR-4725-3p, hsa-miR-4728-5p, hsa-miR-4734,
hsa-miR-4745-5p, hsa-miR-4747-5p, hsa-miR-4749-5p, hsa-miR-4755-3p, hsa-miR-4755-5p, hsa-miR-4779, hsa-miR-4781-5p, hsa-miR-4796-3p, hsa-miR-4797-5p, hsa-miR-484, hsa-miR-485-5p, hsa-miR-493-3p, hsa-miR-5000-3p, hsa-miR-5006-3p, hsa-miR-5008-5p, hsa-miR-504-3p, hsa-miR-507, hsa-miR-5091, hsa-miR-513b-3p, hsa-miR-5186, hsa-miR-5187-5p, hsa-miR-5189-5p, hsa-miR-5195-5p, hsa-miR-5196-5p, hsa-miR-5197-3p,
hsa-miR-521, hsa-miR-532-3p, hsa-miR-542-3p, hsa-miR-548ag, hsa-miR-548ai, hsa-miR-548ba, hsa-miR-548c-3p, hsa-miR-548s, hsa-miR-551b-5p, hsa-miR-557, hsa-miR-5584-5p, hsa-miR-562, hsa-miR-564, hsa-miR-5693, hsa-miR-5697, hsa-miR-5698, hsa-miR-570-5p, hsa-miR-5700, hsa-miR-5703, hsa-miR-574-5p, hsa-miR-575, hsa-miR-586, hsa-miR-588, hsa-miR-598-3p, hsa-miR-604,
hsa-miR-6085, hsa-miR-612, hsa-miR-6127, hsa-miR-6129, hsa-miR-6130, hsa-miR-6133, hsa-miR-6165, hsa-miR-619-5p, hsa-miR-623, hsa-miR-625-5p, hsa-miR-626, hsa-miR-631, hsa-miR-647, hsa-miR-6499-3p, hsa-miR-650, hsa-miR-6506-5p, hsa-miR-6509-3p, hsa-miR-6512-3p, hsa-miR-6515-5p, hsa-miR-6516-5p, hsa-miR-658, hsa-miR-663a, hsa-miR-665, hsa-miR-670-3p, hsa-miR-671-5p,
hsa-miR-6720-5p, hsa-miR-6721-5p, hsa-miR-6724-5p, hsa-miR-6727-3p, hsa-miR-6728-5p, hsa-miR-6731-5p, hsa-miR-6734-5p, hsa-miR-6741-3p, hsa-miR-6742-3p, hsa-miR-6747-3p, hsa-miR-6749-3p, hsa-miR-6754-5p, hsa-miR-6755-5p, hsa-miR-6757-5p, hsa-miR-6760-5p, hsa-miR-6761-5p, hsa-miR-6762-3p, hsa-miR-6770-5p, hsa-miR-6773-5p, hsa-miR-6777-5p, hsa-miR-6778-3p, hsa-miR-6779-5p, hsa-miR-6780a-3p, hsa-miR-6780a-5p, hsa-miR-6780b-5p,
hsa-miR-6781-5p, hsa-miR-6783-3p, hsa-miR-6785-5p, hsa-miR-6786-3p, hsa-miR-6787-5p, hsa-miR-6791-3p, hsa-miR-6792-3p, hsa-miR-6794-5p, hsa-miR-6797-5p, hsa-miR-6799-5p, hsa-miR-6813-5p, hsa-miR-6814-5p, hsa-miR-6816-5p, hsa-miR-6820-5p, hsa-miR-6821-5p, hsa-miR-6823-5p, hsa-miR-6825-5p, hsa-miR-6828-5p, hsa-miR-6829-3p, hsa-miR-6829-5p, hsa-miR-6832-3p, hsa-miR-6834-5p, hsa-miR-6836-3p, hsa-miR-6844, hsa-miR-6845-3p,
hsa-miR-6846-3p, hsa-miR-6851-5p, hsa-miR-6852-5p, hsa-miR-6853-5p, hsa-miR-6854-5p, hsa-miR-6860, hsa-miR-6870-5p, hsa-miR-6875-5p, hsa-miR-6876-5p, hsa-miR-6877-5p, hsa-miR-6881-3p, hsa-miR-6882-3p, hsa-miR-6883-5p, hsa-miR-6884-5p, hsa-miR-6889-5p, hsa-miR-6890-3p, hsa-miR-6891-5p, hsa-miR-7-5p, hsa-miR-708-5p, hsa-miR-7106-5p, hsa-miR-7110-3p, hsa-miR-7111-3p, hsa-miR-7111-5p, hsa-miR-7151-3p, hsa-miR-7155-3p,
hsa-miR-7160-3p, hsa-miR-7160-5p, hsa-miR-7515, hsa-miR-761, hsa-miR-765, hsa-miR-769-5p, hsa-miR-7847-3p, hsa-miR-7851-3p, hsa-miR-7977, hsa-miR-8052, hsa-miR-8059, hsa-miR-8068, hsa-miR-8085, hsa-miR-873-5p, hsa-miR-877-3p, hsa-miR-92a-3p, hsa-miR-92b-5p, hsa-miR-939-3p, hsa-miR-9500
